Organism: Homo sapiens
Source: DGIdb

Targets (14):
- ADRA1A (adrenoceptor alpha 1A): inhibitor; GuideToPharmacology
- ADRA2B (adrenoceptor alpha 2B): inhibitor; GuideToPharmacology
- ADRA2C (adrenoceptor alpha 2C): inhibitor; GuideToPharmacology
- CYP1A2 (cytochrome P450 family 1 subfamily A member 2): DTC
- CYP3A4 (cytochrome P450 family 3 subfamily A member 4): DTC
- DRD2 (dopamine receptor D2): agonist, inhibitor; GuideToPharmacology, TTD
- DRD3 (dopamine receptor D3): agonist; GuideToPharmacology
- DRD4 (dopamine receptor D4): agonist; GuideToPharmacology
- HTR1A (5-hydroxytryptamine receptor 1A): agonist; GuideToPharmacology
- HTR1B (5-hydroxytryptamine receptor 1B): agonist; GuideToPharmacology
- HTR1D (5-hydroxytryptamine receptor 1D): agonist; GuideToPharmacology
- HTR2A (5-hydroxytryptamine receptor 2A): inhibitor; GuideToPharmacology
- HTR2B (5-hydroxytryptamine receptor 2B): inhibitor; GuideToPharmacology
- HTR2C (5-hydroxytryptamine receptor 2C): inhibitor; GuideToPharmacology

Compound: ROXINDOLE
